Monosomy 13q14 syndrome
Homo sapiens, DisGeNET, all sources

UMLS: C4749304
Class: Disease or Syndrome

Score below 0.1, mostly text-mined (7):
CD27, ESD, IGH, MAF, SOX11, ZAP70, GPRC5D
